iModulon: RcsAB iModulon
Species: Escherichia coli K-12 MG1655
Database: iModulonDB, dataset precise278
Regulator: RcsAB
Function: Colanic acid capsule formation
Category: Structural Components
Overlap with the known regulon: precision 36%, recall 62%
Method: independent component analysis of an RNA expression compendium
Expression variance explained: 0.00%

Member genes:
- lon (b0439): Lon protease [Post-translational modification, protein turnover,and chaperones]
- rcsA (b1951): DNA-binding transcriptional activator RcsA [Transcription]
- ugd (b2028): UDP-glucose 6-dehydrogenase [Cell wall/membrane/envelope biogenesis]
- wcaL (b2044): putative colanic biosynthesis glycosyl transferase [Cell wall/membrane/envelope biogenesis]
- wcaK (b2045): putative colanic acid biosynthesis pyruvyl transferase [Function unknown]
- wzxC (b2046): M-antigen undecaprenyl disphosphate flippase [Function unknown]
- wcaJ (b2047): undecaprenyl-phosphate glucose phosphotransferase [Cell wall/membrane/envelope biogenesis]
- cpsG (b2048): phosphomannomutase [Nucleotide transport and metabolism]
- cpsB (b2049): mannose-1-phosphate guanylyltransferase [Carbohydrate transport and metabolism]
- wcaI (b2050): putative colanic biosynthesis glycosyl transferase [Carbohydrate transport and metabolism]
- gmm (b2051): GDP-mannose mannosyl hydrolase [Nucleotide transport and metabolism]
- fcl (b2052): GDP-L-fucose synthase [Carbohydrate transport and metabolism]
- gmd (b2053): GDP-mannose 4,6-dehydratase [Nucleotide transport and metabolism]
- wcaF (b2054): putative acyl transferase [Function unknown]
- wcaE (b2055): putative colanic acid biosynthesis glycosyl transferase [Function unknown]
- wcaD (b2056): putative colanic acid polymerase [Function unknown]
- wcaC (b2057): putative colanic acid biosynthesis glycosyl transferase [Cell wall/membrane/envelope biogenesis]
- wcaB (b2058): putative colanic acid biosynthesis acyl transferase [Amino acid transport and metabolism]
- wcaA (b2059): putative colanic acid biosynthesis glycosyl transferase [Cell wall/membrane/envelope biogenesis]
- wzc (b2060): protein-tyrosine kinase Wzc [Cell cycle control, cell division, chromosome partitioning]
- wzb (b2061): protein-tyrosine phosphatase [Signal transduction mechanisms]
- wza (b2062): outer membrane polysaccharide export protein Wza [Cell wall/membrane/envelope biogenesis]
- crp (b3357): DNA-binding transcriptional dual regulator CRP [Transcription]
- yiaB (b3563): conserved inner membrane protein YiaB [Function unknown]
- yjbE (b4026): uncharacterized protein YjbE
- yjbF (b4027): lipoprotein YjbF [Cell wall/membrane/envelope biogenesis]
- yjbG (b4028): capsule biosynthesis GfcC family protein YjbG [Function unknown]
- yjbH (b4029): YjbH family protein [Cell wall/membrane/envelope biogenesis]
